GO term: D-xylose 1-dehydrogenase (NADP+) activity
Species: Bos taurus
Database: Gene Ontology annotations
Description: Catalysis of the reaction: D-xylose + NADP+ = D-xylono-1,5-lactone + H+ + NADPH.
Identifier: GO:0047837
Parent terms: is a oxidoreductase activity, acting on the CH-OH group of donors, NAD or NADP as acceptor
Aspect: molecular function
Evidence codes: IBA biological aspect of ancestor; IEA electronic annotation; ISS sequence or structural similarity

Genes annotated directly (1):
- DHDH (dihydrodiol dehydrogenase): enables, IEA; ISS; IBA
